# Ascl2 (achaete-scute family bHLH transcription factor 2)

Organism: Mus musculus
Source: UniBind robust binding sites
Method: ChIP-seq peaks with a well-placed motif match, within 1000 bases of a transcription start site; from most of the collection's experiments

Genes with a site, most supported first (2851):
Rrs1, Uggt1, Mrps9, Mob4, Ino80d, Ino80dos, Tns1, Rufy4, Gm28294, ENSMUSG00000087538, Ptma, Gigyf2, Hes6, Ppp1r12b, Gm26642, Rnasel, C230024C17Rik, Sft2d2, Gm5533, ENSMUSG00000102234, Zbtb2, Cited2, Amd1, Gm47473, Ostm1,
Gm47392, Rtkn2, Krtap10-33, Cdc34, Slc39a3, Tmcc3, E2f7, Osbpl8, Tph2, Lemd3, Mon2, Naca, Esyt1, Gm29585, Cdk2, Gdf11, Tcn2, Nefh, Nsg2, Xtbd1, Cdc42se2, Rnf187, Ube2g1, Srr, Smg6,
Myo18a, C030013C21Rik, Synrg, Nme1, Nme1-nme2, Grb7, Psmd3, ENSMUSG00000085955, Krtap4-26, Krtap9-5, Klhl11, Btbd17, Nup85, Mfsd11, Srsf2, Birc5, Pgs1, ENSMUSG00000114166, Fkbp3, Gpr135, Gm19605, Gm48890, Trim27, H3c6, Smim13,
Gm47523, Ninj1, Nsd1, Zfp367, Gm47513, Clptm1l, Ccnb1, Map3k1, Chchd1, ENSMUSG00000097577, Ddhd1, Mir5131, Ipo4, Zmym2, Gm8971, Shisa2, Slain1, ENSMUSG00000093192, Zfp622, Ptp4a3, Tonsl, Rac2, Sgsm3, Tef, Ccdc134,
Sco2, Slc38a1, Rapgef3, Zfp740, Cbx5, Naa60, Gm20695, Prm1, Zc3h7a, Prkdc, Mcm4, Gm49595, Rimbp3, Tmem191, Naa50, Atp6v1a, Cfap44, Lnpep, Pkd1, Tsc2, Nthl1, Enpp4, Ypel5, Fam98a, Ttc7,
4833418N02Rik, Calm2, Foxn2, Fem1c, Dmxl1, Pcx, ENSMUSG00000043488, ENSMUSG00000064032, Lrrc10b, Patl1, Slc35g1, Poll, Dpcd, Cnnm2, Gpam, ENSMUSG00000118099, Dclre1a, Nhlrc2, Ablim1, Taf3, ENSMUSG00000103570, Dnajc1, 4930426L09Rik, Pip4k2a, Grin1,
Surf6, Pla2r1, Madd, Ehf, Katnbl1, Cdin1, Gm13977, Disp2, Spg11, Mkks, Slx4ip, Gm56450, Kat14, Pet117, Kiz, Cebpb, Pard6b, Nfatc2, Mir8120, Dclk2, Ube2d3, 4930539J05Rik, Ppp3ca, Dnajb14, Sh3glb1,
Wwp1, Glipr2, Slc44a1, Gm49890, Fhl3, Zmym4, ENSMUSG00000077323, Gm28872, Agtrap, Klhl21, Gm9768, ENSMUSG00000106269, Ost4, Gm43852, Tnip2, Cdkl2, Arhgap24, Lrrc8b, Tmem175, Gak, Acacb, Triap1, Gatc, Ksr2, Gm10390,
Drc10, Tpcn1, Tbl2, Smurf1, Hsph1, Fam221a, Tacr1, Nup210, Ppp4r2, Tamm41, Rasgef1a, ENSMUSG00000030337, Gm15873, Pnma8b, Hif3a, Dmpk, Ltbp4, Supt5, Gm30684, Asb7, Lins1, Chrdl2, Atg16l2, Prkcb, Ypel3,
ENSMUSG00000055323, Bcl7c, Mir762, Prss36, Tmem80, Deaf1, Mrgpre, Arglu1, Mir7654, Mcf2l, Upf3a, Slc25a15, 1810012K16Rik, Nsd3, Vps37a, Cnot7, Ing2, ENSMUSG00000074357, ENSMUSG00000080058, Arrdc2, Abhd8, Mrpl34, Hmox1, Gm45823, Nob1,
Cbfa2t3, Gm10612, Gm45746, Npat, Atm, Neil1, Rora, Ccpg1, Pierce2, Slc9a9, Dbr1, Pccb, Ndufaf3, ENSMUSG00000103103, Zbtb47, ENSMUSG00000097820, F8, Fundc2, Gm14807, Zmat1, Xkr4, Snhg6, Ube2w, Gm38342, Efhc1,
Tmem14a, Kcnq5, Adgrb3, ENSMUSG00000101223, ENSMUSG00000102202, Arid5a, Cnnm3, Actr1b, Gm33533, Zap70, Inpp4a, ENSMUSG00000102231, ENSMUSG00000089767, Mrpl30, Mitd1, Aff3, Gm37707, Tbc1d8, Rnf149, Rfx8, AI597479, Tgfbrap1, Gm28151, Gm31812, Gls,
Nemp2, Gm37242, Asnsd1, Gm28551, Asdurf, Gm37863, Coq10b, ENSMUSG00000103030, Mars2, Boll, Kctd18, Casp8, Gm29017, Gm973, Raph1, Creb1, Unc80, Vwc2l, Marchf4, Igfbp2, Gm29358, Pnkd, Rnf25, Stk36, Prkag3,
Cdk5r2, Dnpep, Dock10, Rhbdd1, Mir5126, Spata3, Chrnd, Atg16l1, Dgkd, Gm19582, Dnajb3, Lrrfip1, Ramp1, Per2, Hdac4, ENSMUSG00000101995, Mterf4, Gm28535, Septin2, Hdlbp, Sept2, St8sia4, ENSMUSG00000100247, Bcl2, Rnu4atac,
ENSMUSG00000107722, Ptpn4, Insig2, Gm37174, Actr3, Ccnt2, 2900009J06Rik, Rab3gap1, Dars1, Rassf5, Ctse, Lemd1, Tmcc2, Ppp1r15b, Gm26616, Ptpn7, Ptprv, Csrp1, Gm37759, ENSMUSG00000103594, Ddx59, 9230116N13Rik, Zfp281, Platr23, Gm28556,
Glrx2, Uchl5, Ro60, Gm29170, Tpr, Odr4, Mir7682, Gm38238, Gm38009, Lamc1, Gm46246, Dhx9, Glul, Teddm2, Mir8114, Mr1, Xpr1, Klhl20, Tnfsf4, Dnm3, Ccdc181, Gm26685, 1700029M03Rik, Mpc2, Dcaf6,
Cd247, ENSMUSG00000102363, Gm37856, Pou2f1, Gm26665, Gm7626, Gm37982, Mir6347, Usf1, Ly9, Cd48, ENSMUSG00000103083, Slamf1, Pigm, ENSMUSG00000104351, Or10j2, Akt3, Gm26801, Hnrnpu, ENSMUSG00000096474, Mixl1, Ephx1, Wdr26, Enah, Srp9,
Fbxo28, Trp53bp2, ENSMUSG00000073482, Disp1, Mia3, Gm9722, Tatdn3, Nsl1, Pacc1, Ints7, Dtl, Slc30a1, 1700034H15Rik, Mir3473c, A730013G03Rik, ENSMUSG00000100872, Syt14, Traf3ip3, ENSMUSG00000089683, Lamb3, Hsd11b1, G0s2, 4930503O07Rik, Plxna2, Cd46,
Cr1l, Cr2, Mthfd1l, Akap12, Syne1, Fbxo5, Ulbp1, Zc3h12d, Stxbp5, ENSMUSG00000112146, Adat2, Pex3, Aig1, Hivep2, Gm37299, Txlnb, Gm20655, Abracl, Tnfaip3, Olig3, Map3k5, ENSMUSG00000111227, Gm33728, Mir7663, LOC139637970,
ENSMUSG00000112803, Arhgap18, Hint3, Tspyl4, Tube1, Fam229b, Gtf3c6, ENSMUSG00000065870, Snord3a, Gpr6, Cd164, ENSMUSG00000090708, ENSMUSG00000086434, Gm48671, Pdss2, Mtres1, Prdm1, Gm48066, Gm47609, LOC100504180, Ranbp2, Ddit4, Psap, Vsir, Prf1,
Eif4ebp2, Hk1, Hk1os, Supv3l1, 4930507D05Rik, ENSMUSG00000112378, Gm19116, Jmjd1c, Ado, Cabcoco1, Ccdc6, Zwint, Derl3, Gm16220, Krtap12-1, ENSMUSG00000112864, Krtap10-34, Krtap10-20, Krtap10-10, Krtap10-24, Aire, Trappc10, Agpat3, Gm47992, Rrp1,
Fgf22, Wdr18, Arhgap45, Atp5f1d, Midn, Cirbp, Apc2, Mex3d, Mbd3, ENSMUSG00000104429, Klf16, Adat3, Scamp4, Gm49322, Gng7, Thop1, Zbtb7a, ENSMUSG00000090230, Tbxa2r, Fzr1, Mir1191b, 1500009L16Rik, Fbxo7, ENSMUSG00000097692, Gm16271,
1700113H08Rik, Arl1, Gm4925, Slc25a3, Cfap54, Ndufa12, Gm16155, Gm48880, Gm48427, Gm33782, Atp2b1, ENSMUSG00000055108, Ccdc59, Mettl25, Rab21, ENSMUSG00000112301, Mdm2, Ifngas1, Dyrk2, Gm48435, Rassf3, Gm35696, D930020B18Rik, Gm35865, Gm48875,
Ppm1h, Mir8104, ENSMUSG00000112417, Atp23, Rnf41, Myl6b, Zc3h10, Ikzf4, Gm26876, Rab5b, Dgka, Dnajc14, Neurod4, Tespa1, Gm31793, ENSMUSG00000087111, Drg1, Limk2, Slc35e4, Ap1b1, Urgcp, Polm, Tmed4, Zmiz2, H2az2,
Snora9, Snhg15, Ccm2, Gm11978, ENSMUSG00000085652, Pno1, Dnaaf10, ENSMUSG00000085035, Aftph, Vps54, ENSMUSG00000077621, B3gnt2, 4933427E13Rik, Ccdc85a, Ppp4r3b, Il9r, Snrnp25, ENSMUSG00000073052, Lcp2, Pank3, Gm12124, Ttc1, Lsm11, Itk, Garin3,
Ifi47, ENSMUSG00000082116, Zfp62, Mgat1, ENSMUSG00000069890, Mir6919, Adamts2, ENSMUSG00000085564, ENSMUSG00000081296, Sec24a, Gm39822, Gm12206, ENSMUSG00000086395, Tcf7, Gm12209, Uqcrq, Sowaha, ENSMUSG00000054450, Rad50, Mir7671, Irf1, 4933405E24Rik, Tnip1, Gm2a, Larp1,
2810021J22Rik, Trim17, H2ac25, H2bc26, Med9, Med9os, ENSMUSG00000098502, ENSMUSG00000098349, Gid4, Atpaf2, Drg2, Tmem11, Aldh3a2, Akap10, Ncor1, Trpv2, ENSMUSG00000086674, Trim16, Arhgap44, Stx8, Cfap52, Gm12305, Mfsd6l, Borcs6, ENSMUSG00000072809,
Kdm6bos, Sox15, Acap1, Pld2, ENSMUSG00000072768, 9230020A06Rik, Hic1, Rpa1, Smyd4, Myo1c, Crk, Nxn, Abr, Ssh2, Gm10392, Nufip2, Bltp2, Slc13a2, Lgals9, ENSMUSG00000070354, Evi2a, Rffl, Rad51d, Fndc8, Slfn8,
Slfn1, Slfn3, Ggnbp2, Bcas3, Med13, Cltc, Gdpd1, Gm11479, Mks1, Trim25, Mmd, B230206L02Rik, Rsad1, Fam117a, Gm11521, Spop, Zfp652, Zfp652os, Nfe2l1, Prr15l, Osbpl7, Gm11574, Kpnb1, Npepps, Gm11592,
Cisd3, Cwc25, Mien1, Ikzf3, Cdc6, Gjd3, Ccr7, Krtap1-4, Krtap1-3, Krtap9-3, Krtap2-22, Krtap4-1, Krtap4-2, Krtap4-7, Krtap4-24, Krtap4-25, Krtap4-6, Krtap4-8, Krtap4-9, Krtap4-23, Krtap4-20, Krtap4-13, Krtap4-27, Krtap4-16, Krtap9-21,
Krtap9-1, Gm11566, Stat5b, Stat5a, Tubg2, Rpl27, Tmem101, ENSMUSG00000086283, Fmnl1, ENSMUSG00000106014, Kansl1, Itgb3, Prr29, Milr1, Polg2, Rgs9, Amz2, Wipi1, Prkar1a, ENSMUSG00000085844, Nat9, Slc38a12, Fads6, Slc16a5, ENSMUSG00000085651,
Erln, Galk1, H3f3b, Unk, Wbp2, Rnf157, Tmc6, ENSMUSG00000085434, Timp2, Gaa, Mafg, Cd7, Ogfod3, Hexd, Narf, Fn3k, Asxl2, 1110002L01Rik, Dnmt3aos, Ncoa1, Ubxn2a, Ldah, ENSMUSG00000112694, Ttc32, Cimip5,
Kcnf1, Odc1, Gm22748, Adam17, Gm49586, Ywhaq, Gm4419, Klf11, ENSMUSG00000113669, Rsad2, Cmpk2, Adi1, Slc26a4, Cog5, Nampt, ENSMUSG00000092931, Atxn7l1, Lsmem1, Gm17056, Pnpla8, Gm47096, Gm48181, Hectd1, Ppp2r3c, Prorp,
Brms1l, Gm2649, Gm527, Dnaaf2, 9330151L19Rik, Gm49383, 5830428M24Rik, Vcpkmt, Frmd6, ENSMUSG00000113900, Daam1, Tmem229b, Gm5654, ENSMUSG00000112545, Dcaf5, Erh, Slc39a9, Rgs6, Psen1, Gm47748, Acot2, Ltbp2, Prox2, Ttll5, Erg28,
Angel1, Gtf2a1, Zc3h14, Gm26839, Gm47196, Kcnk13, Gm10433, Gm48296, Ccdc88c, Trip11, ENSMUSG00000093579, Unc79, Ifi27, Degs2, Dync1h1, Gm35558, Mark3, 2810029C07Rik, Gm15996, Crip2, ENSMUSG00000094787, Gm30948, ENSMUSG00000095519, ENSMUSG00000106601, Ncapg2,
D430020J02Rik, Gm5441, Gdi2, Idi1, Gm48574, ENSMUSG00000065158, Gm18262, H2ac14-ps, ENSMUSG00000105238, H2bc14, H4c12, H2bc22, H2ac22, ENSMUSG00000106281, H4c9, Gm48356, Abt1, H4c8, Gm11335, H3c7, H4c6, H4c3, H2bc3, H2ac5-ps, ENSMUSG00000106595,
Cmah, ENSMUSG00000084788, ENSMUSG00000085603, BC005537, D130043K22Rik, Uqcrfs1, Wrnip1, D930007J09Rik, Serpinb9, Gm47065, Gm47076, Tubb2b, ENSMUSG00000100022, Nedd9, ENSMUSG00000114585, Tmem170b, Tbc1d7, Sirt5, Gm33195, Tpmt, Kdm1b, ENSMUSG00000097375, Gm37238, Fgd3, Ippk,
Spin1, Sema4d, Cltb, Prr7, Fam193b, Caml, Ddx46, Smad5, ENSMUSG00000098328, ENSMUSG00000098614, ENSMUSG00000098732, Klhl3, Mir6369, Naa35, Dapk1, Gm47602, Ercc6l2, Cdk20, ENSMUSG00000113696, Gm28557, Zfp457, Zfp87, Gm26965, Zfp729a, ENSMUSG00000114923,
Zfp738, Tert, Exoc3, Gm47469, Cast, Ell2, ENSMUSG00000114125, Mctp1, Arb2a, Polr3g, Mblac2, Ccnh, Rasa1, ENSMUSG00000089940, Ssbp2, Fam151b, A630019I02Rik, Tent2, Arsb, Gm47210, Gm48730, ENSMUSG00000113631, Iqgap2, Hmgcr, Gfm2,
Nsa2, Tnpo1, Gtf2h2, Gm41043, Pik3r1, Mast4, Trappc13, Trim23, Shld3, Adamts6, Pde4d, ENSMUSG00000085204, Gm15326, Ankrd55, Slc38a9, Ccno, Tmem267, 3110070M22Rik, Tcstv4, Dnase1l3, Kctd6, Fhit, Psmd6, Il3ra, Gm47743,
Thrb, Gm48321, Gm7084, Nid2, Dnajc9, Ppp3cb, 1810062O18Rik, Ap3m1, Adk, ENSMUSG00000114875, Kcnma1, Polr3a, ENSMUSG00000114288, Arf4, ENSMUSG00000090861, Arhgef3, Gm49616, Gm18760, Pbrm1, Gnl3, Hacl1, Btd, Gm49387, Gm23946, Gm49024,
Ghitm, Prxl2a, Ptger2, Gm49364, Txndc16, Gpr137c, Ktn1, Naa30, Pip4p1, Zfp219, Gm49086, Chd8, Gm43766, Tox4, Rab2b, Trav6n-6, Lrp10, ENSMUSG00000115767, Slc7a8, Zfhx2, Tinf2, Gm49067, Cryl1, Il17d, Mtmr6,
Spata13, Sacs, Spryd7, Dleu2, ENSMUSG00000097997, ENSMUSG00000098626, Dleu7, Mtmr9, Mir3078, Hmbox1, Ints9, Extl3, Elp3, Gm5464, Bnip3l, ENSMUSG00000114621, ENSMUSG00000114446, Ccar2, 9930012K11Rik, Ppp3cc, Fndc3a, Zc3h13, Kbtbd6, Sugt1, Gm9748,
ENSMUSG00000114980, Gm48971, Gm31072, 1700100I10Rik, Ubac2, ENSMUSG00000102112, Ggact, 4930594M22Rik, Tmtc4, Nalcn, Itgbl1, Rimoc1, Gm2093, Prkaa1, Nipbl, Ranbp3l, Laptm4b, ENSMUSG00000115811, Gm34150, Gm34093, Ankrd46, Ywhaz, Gm41300, Gm34529, Klf10,
Azin1, Gm49077, Slc25a32, Dcaf13, Oxr1, ENSMUSG00000097232, Eif3e, Sybu, Atad2, Tmem65, Myc, Tg, ENSMUSG00000116289, Peg13, Gpr20, Arc, Them6, Mafa, Zc3h3, Zfp707, ENSMUSG00000116120, Ccdc166, Sack1h, Scrib, Plec,
Gpaa1, Sharpin, Maf1, Hgh1, Cpsf1, Kifc2, Zftraf1, Arhgap39, Commd5, Txn2, Foxred2, Cimip4, Cyth4, Mfng, Pick1, Gm49486, Mir1943, Josd1, Gm16575, Dnal4, Cbx7, Mief1, Atf4, Grap2, Gm17597,
Xrcc6, Mei1, Cenpm, Septin3, Smdt1, Ndufa6, Poldip3, Rnu12, Pacsin2, Parvg, Gm22890, 5031439G07Rik, Cdpf1, Zbed4, Creld2, Alg12, Pim3, 1810021B22Rik, Dennd6b, Yaf2, ENSMUSG00000116190, Ano6, 4833422M21Rik, Pced1b, Endou,
Ccnt1, ENSMUSG00000091050, Cacnb3, Wnt10b, Dip2b, 1110013H19Rik, Bin2, Galnt6, Prr13, Copz1, Zfp597, Tfap4, Glis2, Rogdi, Carhsp1, ENSMUSG00000087384, Prm2, Ercc4, Bfar, Pphln1-ps1, Ntan1, ENSMUSG00000099314, Dnm1l, Spag6l, Gm6438,
Sdf2l1, Arvcf, A930003A15Rik, ENSMUSG00000099233, Gm49598, Klhl6, Ap2m1, Alg3, Eef1akmt4, Eef1ece2, Magef1, Vps8, Gm49607, Tmem41a, Gm6630, Rtp4, A230028O05Rik, P3h2, Ccdc50, Fgf12, Gm49645, Atp13a3, Xxylt1, ENSMUSG00000116946, Ncbp2,
Ncbp2as2, Nrros, Tfrc, Tnk2, Rubcn, Slc12a8, Sec22a, Hcls1, Tmem39a, B4galt4, 4932412D23Rik, Atg3, Slc35a5, Btla, Plcxd2, Cip2a, Dzip3, Ift57, Cd47, Alcam, Nxpe3, Tfg, Tbc1d23, Cmss1, Vgll3,
E330011O21Rik, 4930478L05Rik, ENSMUSG00000116885, Krtap15-1, Gm49727, Il10rb, Tmem50b, Mrps6, Slc5a3, Gm49711, Runx1, Dop1b, 1600002D24Rik, Gm49907, Mx1, Mx2, Scaf8, Gm21926, Tfb1m, 1700102H20Rik, Arid1b, Tulp4, ENSMUSG00000023809, Tagap, Pde10a,
ENSMUSG00000117227, Prkn, Pacrg, Gm24794, Wtap, Sod2, Gm5091, Zfp54, Zfp51, Gm49691, Zfp53, Gm50433, Zfp948, Zfp13, Bicdl2, Grep1, Abca3, Abca17, Pgp, Tbl3, Ndufb10, Mapk8ip3, ENSMUSG00000117741, Antkmt, Jmjd8,
Mettl26, Kifc5b, Ggnbp1, Lemd2, Hmga1, Gm49774, Def6, Gm49874, ENSMUSG00000117007, Gm26885, Gm50017, Slc37a1, ENSMUSG00000118295, Wdr4, Gm50103, Cbs, Gm49999, Rasal3, Zfp870, Cyp4f13, Cyp4f41-ps, Zfp472, Zfp952, Marchf2, B3galt4,
Lsm2, ENSMUSG00000073415, Ddah2, Ddr1, ENSMUSG00000086867, Ppp1r18, Gm49857, Cd2ap, Mymx, Vegfa, Mrps18a, Gtpbp2, Lrrc73, Tjap1, Gm47119, Cnpy3, Tbcc, ENSMUSG00000089208, Ccnd3, Tfeb, Foxp4, Treml2, Lrfn2, Satb1, Sgo1,
Sh3gl1, Dpp9, Uhrf1, Znrf4, Slc25a23, Tnfsf14, Gpr108, Trip10, Fbxl17, Gm4701, Twsg1, Ndufv2, Zbtb14, ENSMUSG00000117069, Tgif1, Myl12b, Lpin2, Ndc80, Mettl4-ps1, Spdyaos, Dpy30, Sult6b1, Cdc42ep3, Gm23125, Srsf7,
Ttc39d, Cdkl4, Zfp36l2, ENSMUSG00000117628, Gm50040, Msh6, Nrxn1, Crem, Gm7400, Map3k8, 4833419F23Rik, Gm50096, Gm10556, ENSMUSG00000063087, Kif5b, ENSMUSG00000117519, Rab18, Esco1, Rmc1, Impact, Trappc8, Mapre2, Galnt1, Pik3c3, Sft2d3,
ENSMUSG00000117650, Map3k2, Camk4, ENSMUSG00000097710, Reep2, Etf1, Sil1, Gm50149, ENSMUSG00000088059, Mir1949, Cystm1, Rell2, Rnf14, Gnpda1, Spry4, ENSMUSG00000118257, Ppp2r2b, Jakmip2, Kcnn2, ENSMUSG00000118074, Ticam2, Gm19500, Rps14, Arhgef37, Adrb2,
Gm9949, Fbxo38, Spink10, Txnl1, Wdr7, Sec11c, Gm50119, Gm36092, Poli, Mbd2, Ark2c, Ark2n, ENSMUSG00000056682, Cndp2, Gm50386, Socs6, Cd226, Gm6173, Mrpl21, Ighmbp2, Tesmin, Kmt5b, Unc93b1, Aip, ENSMUSG00000097233,
Grk2, Dpp3, Mrpl11, Tsga10ip, 4930481A15Rik, Ccdc85b, Cfl1, Ap5b1, Rnaseh2c, Sipa1, ENSMUSG00000098865, Neat1, ENSMUSG00000098986, Znhit2, Tm7sf2, Vps51, Gpha2, Atg2a, Ehd1, Gm14963, Cdc42bpg, Gm50198, Rasgrp2, Mir5046, Gm53015,
Prdx5, Trmt112, Esrra, Ppp1r14b, Macrod1, Otub1, Mark2, Slc3a2, Taf6l, Incenp, ENSMUSG00000118100, Cd5, Prpf19, ENSMUSG00000099757, Mrpl16, Osbp, Fam111a, Prune2, Cemip2, Pip5k1bos, Zng1, Dmrt1, Vldlr, Insl6, Atad1,
Stambpl1, Ch25h, Gm26902, Kif20b, Exoc6, Fra10ac1, Pdlim1, Entpd1, Arhgap19, Hps1, Gm16244, Chuk, Slf2, Lzts2, Pdzd7, Kazald1, Kcnip2, Fbxl15, Gm50339, Sfr1, ENSMUSG00000097636, Dusp5, Gm50394, Rbm20, Gm16299,
Shoc2, Bbip1, Vwa2, Trub1, Eno4, Cacul1, ENSMUSG00000092655, Dennd10, Prdx3, Dclre1c, Nudt5, Cdc123, Celf2, Itih5, Gm37851, Nebl, 4921504E06Rik, Apbb1ip, Yme1l1, Mastl, Nrarp, Tubb4b, Ndor1, Tmem203, Anapc2,
Ssna1, Man1b1, Abca2, Paxx, Ajm1, Qsox2, Surf4, Stkld1, Cacfd1, Adamtsl2, Gm25541, Gm13421, ENSMUSG00000078061, Barhl1, Ttf1, Med27, Rapgef1, Tbc1d13, Nup188, Dolk, Dolpp1, 1700001O22Rik, BC005624, Usp20, Gpr107,
D330023K18Rik, ENSMUSG00000090157, Swi5, Bbln, Cdk9, Mir2861, Mir3960, Tor2a, Niban2, Gm13523, Fbxw2, Gsn, Gm35202, Scai, Orc4, Mbd5, Nmi, Gpd2, ENSMUSG00000054181, ENSMUSG00000053472, Gm13546, Tanc1, Gm13574, Gm13565, Scn2a,
Dhrs9, Phospho2, Cfap210, Gorasp2, Gm26558, Tlk1, Dcaf17, Mettl8, Ola1, Gpr155, ENSMUSG00000087176, Gm13708, Wipf1, Atf2, Mtx2, ENSMUSG00000082152, Hnrnpa3, Gm24574, Nfe2l2, E030042O20Rik, Rbm45, Itprid2, Fam171b, Or4c123, Ptprj,
Fnbp4, Slc39a13, Acp2, ENSMUSG00000086206, Ckap5, Harbi1, Atg13, Gm9821, Mir6999, ENSMUSG00000086980, 4631405J19Rik, Ttc17, 2810002D19Rik, ENSMUSG00000085417, ENSMUSG00000085110, A930018P22Rik, Kif18a, Bdnf, Slc12a6, ENSMUSG00000096764, Gm22676, Fmn1, Scg5, Gm13982, Eif2ak4,
ENSMUSG00000084028, Rpusd2, Rmdn3, Tyro3, Gm52968, Capn3, Haus2, Lrrc57, Snord3b-ps2, Mfap1b, Wdr76, Mfap1a, Duoxa2, Duox2, ENSMUSG00000081219, ENSMUSG00000087056, Galk2, Slc27a2, Trpm7, Astl, Fahd2a, Gm52974, Bcl2l11, Tmem87b, Chchd5,
Gm14029, Itpa, Spef1, Cdc25b, Mavs, 5330413P13Rik, Gpcpd1, Chgb, Crls1, Gm14104, Lrrn4, Fermt1, ENSMUSG00000085709, Sel1l2, Macrod2, Flrt3, Kif16bos, Pcsk2, Pcsk2os1, Dstn, Snx5, Mgme1, Xrn2, Gzf1, Cst9,
Cst3, Apmap, Acss1, E130215H24Rik, Gins1, Fkbp1a, ENSMUSG00000087433, Psmf1, Mir1953, Slc52a3, Xkr7, ENSMUSG00000079001, Efcab8, E2f1, Pxmp4, Ggt7, Edem2, Cep250, Ergic3, 6430550D23Rik, Phf20, Cnbd2, Scand1, Sla2, Ndrg3,
Ppp1r16b, Gm826, Mybl2, Fitm2, ENSMUSG00000053353, Ube2c, ENSMUSG00000086453, Zfp663, Gm14267, Ddx27, ENSMUSG00000083661, Snai1, Ube2v1, ENSMUSG00000085914, Gm20431, Peds1, Adnp, Atp9a, Zfp64, Zfp217, Aurka, Cstf1, Gcnt7, Rae1, Rbm38,
Gm20490, ENSMUSG00000087442, ENSMUSG00000087382, Zbp1, Stx16, Ctsz, Mir124a-3, ENSMUSG00000098051, Lime1, Tpd52l2, Mrps28, Fabp5, Ythdf3, Gyg1, Gm43671, Tbl1xr1, Ect2, 1700125G22Rik, Nceh1, Tnfsf10, Tnik, Rpl22l1, ENSMUSG00000103827, Actrt3, Mynn,
Skil, Ndufb5, Mrpl47, Anxa5, 1810062G17Rik, Mir7009, Gm11548, Il2, Gm5148, Hspa4l, Abhd18, 6430590A07Rik, Larp1b, Jade1, D3Ertd751e, Sclt1, ENSMUSG00000103012, Elf2, Ndufc1, Setd7, Cog6, Dclk1, Ccnl1, Gm37305, Shox2,
Ppm1l, Serpini1, Pdcd10, Platr10, Gm25846, Fbxw7, Gm37025, Fcrl1, Sh2d2a, Mettl25b, Isg20l2, Smg5, ENSMUSG00000096792, ENSMUSG00000078691, Ubqln4, Lamtor2, Rit1, Entrep3, ENSMUSG00000086718, Thbs3, Pbxip1, Adar, Ube2q1, 4632404H12Rik, Atp8b2,
Jtb, Gatad2b, ENSMUSG00000105350, Ints3, Snapin, S100a3, S100a2, ENSMUSG00000089696, Tdrkh, ENSMUSG00000097515, Gm42463, Mrpl9, Oaz3, ENSMUSG00000084846, ENSMUSG00000085956, Psmd4, Tnfaip8l2, Gabpb2, Gm16740, Golph3l, Gm42671, Rprd2, Vps45, Bola1, H2ac21,
H2bc21, H2ac20, Gm15444, ENSMUSG00000106431, H2ac18, Gm20634, ENSMUSG00000105610, H4c14, Gm38227, Gm42743, H3c13, Gm20628, H2bc18, Txnip, Gphr, Gja5, Chd1l, Gm43075, Hmgcs2, Wars2, Gm42938, Gm42682, Sike1, Cimap3, ENSMUSG00000106093,
2010016I18Rik, Dennd2d, ENSMUSG00000050179, Gstm1, Gm12524, Wdr47, Clcc1, Stxbp3, Henmt1, ENSMUSG00000051638, Prmt6, ENSMUSG00000105509, Extl2, Slc30a7, Slc72a1, ENSMUSG00000106125, Usp53, Mettl14, Tram1l1, Gm43006, Alpk1, Gar1, ENSMUSG00000106095, Papss1, Dapp1,
Gm43723, Stpg2, Lmo4, Znhit6, Bcl10, Ssx2ip, Ttll7, Adgrl2, Gm43573, 4930555A03Rik, Dnajb4, Miga1, Gm40182, Rabggtb, ENSMUSG00000065463, Gm43400, Erich3, Lrriq3, Fpgt, ENSMUSG00000086708, Ankrd13c, Tmem68, Tgs1, Bpnt2, Nsmaf,
Gm11803, Chd7, Atp6v0d2, ENSMUSG00000083872, ENSMUSG00000087049, Rragd, ENSMUSG00000095588, Zfp292, C9orf72, ENSMUSG00000084828, Aco1, Tzmp1, Topors, Ubap2, Fam219a, Dnai1, Dnajb5, Atosb, Sit1, Gne, Frmpd1, ENSMUSG00000085876, Xpa, Coro2a, Klf4,
Pakap, Zkscan16, Slc31a2, Whrn, Tnfsf8, Kdm4c, ENSMUSG00000085482, B230208B08Rik, ENSMUSG00000073809, Gm13286, ENSMUSG00000086074, Caap1, Mysm1, ENSMUSG00000086251, Gm28096, Hook1, 9530080O11Rik, Gm24468, E130102H24Rik, Dnajc6, Dynlt5, Scp2, Coa7, Cc2d1b, Gm12743,
Osbpl9, Rnf11, Faf1, Cmpk1, Gm24045, Mknk1, Faah, Nsun4, Rad54l, Hpdl, Urod, Hectd3, Ctps1, Smap2, Trit1, Bmp8a, Macf1, Ndufs5, Sf3a3, Mtf1, Yrdc, 1110065P20Rik, Pef1, Srsf4, Snora44,
ENSMUSG00000064949, Snora16a, ENSMUSG00000080615, ENSMUSG00000105911, Fgr, Map3k6, Sytl1, Lin28a, Gm13061, Clic4, Srrm1, Kdm1a, ENSMUSG00000085833, Ddost, Pink1, ENSMUSG00000098364, Camk2n1, Capzb, ENSMUSG00000094359, Aldh4a1, Klhdc7a, Mir2139, Arhgef10l, Epha2, Dnajc16,
Prdm2, ENSMUSG00000028590, Vps13d, Tnfrsf8, Gm21411, ENSMUSG00000094320, Kcnab2, Dffb, Cep104, Lrrc47, Rer1, Morn1, Ski, Slc35e2, Fndc10, Gm37090, Gm16008, Mir200a, Mir200b, Cdk6, Akap9, Rundc3b, Pclo, Armc10, Fbxl13,
Tmub1, ENSMUSG00000105858, Prkag2, Kmt2c, ENSMUSG00000105422, Dpp6, Paxip1, Insig1, Gm26608, Tyms, Cenpa, Dpysl5, Zfp513, Pisd, Ywhah, Ctbp1, Slbp, ENSMUSG00000106834, Zfyve28, Cfap99, Gm43458, Nop14, Grk4, Hgfac, ENSMUSG00000103608,
Ablim2, Mir7689, Tbc1d14, Mrfap1, Wfs1, Zbtb49, Lyar, Drd5, Bod1l, Gm42555, Gm43184, Gm43183, Gm42982, Qdpr, Gm43176, Ccdc149, 8030423F21Rik, Anapc4, Tbc1d1, C030018K13Rik, Rfc1, N4bp2, ENSMUSG00000106978, Gm42646, Rhoh,
Apbb2, Atp8a1, Gm5108, Nipal1, Ociad1, Dcun1d4, ENSMUSG00000107061, Ppat, Paics, Arl9, Mir5098, Uba6, G3bp2, Uso1, Sdad1, Ccng2, Mrpl1, Prdm8, ENSMUSG00000045238, Hnrnpdl, Sec31a, Coq2, Klhl8, Gbp11, Lrrc8d,
Cdc7, Btbd8, Gfi1, ENSMUSG00000090030, Gm43592, Zfp605, ENSMUSG00000099130, Crybb1, ENSMUSG00000104576, Gm43094, 2900026A02Rik, Tmem119, Gm42797, Svop, Ung, Mmab, Mvk, 4930519G04Rik, Cabp1, Rnf10, ENSMUSG00000107353, ENSMUSG00000081282, Bicdl1, Srrm4, Taok3,
Nos1, Rasal1, Gm15749, Oas3, Gm43069, Oas1h, Gm42930, Hectd4, Pptc7, P2rx4, Anapc5, Kdm2b, Orai1, ENSMUSG00000106555, Tmem120b, Cfap251, Bcl7a, ENSMUSG00000087336, Vps33a, Gm43661, Ogfod2, ENSMUSG00000085433, Ddx55, Ccdc92, Bri3bp,
Rabgef1, Castor2, Gm15627, Gtf2i, Limk1, Wbscr25, Abhd11, Mlxipl, Fzd9, ENSMUSG00000106913, Ssc4d, Polr2j, Orai2, ENSMUSG00000092402, Sp110-ps2, Spacdr, Cops6, Lamtor4, Gpc2, Stag3, Gm43720, Gm42815, Cox19, Tmem184a, Chst12,
Amz1, Slc29a4, ENSMUSG00000097559, Actb, Rnf216, Tecpr1, Gm43267, Gm15708, Arpc1a, Zkscan14, Zfp655, Usp12, ENSMUSG00000104845, Lnx2, Polr1d, Mtus2, Slc7a1, Gm15409, ENSMUSG00000108207, Hmgb1, Uspl1, Mm2pr, ENSMUSG00000107271, Gm20488, Gm43150,
Brca2, N4bp2l1, Pds5b, C1galt1, Umad1, Tmem168, Samtor, Tes, Gm15473, Ing3, Tmem229a, ENSMUSG00000043340, Gm42547, Gcc1, Gm26021, Smkr-ps, Exoc4, Slc35b4, Akr1b1, Agbl3, Tmem178b, Ssbp1, Trbj2-1, Trbd2, Trbv31,
Ephb6, Gm25283, Zfp398, Zfp282, Zfp956, Zfp777, ENSMUSG00000092928, Repin1, Gm44965, Gimap1, Gm28053, Ccdc126, Gm32479, Hibadh, Gm44185, ENSMUSG00000106152, Lsm5, Abcg2, Snca, Gadd45a, E230016M11Rik, Serbp1, Igkv1-88, Igkc, Rpl34-ps1,
Tgoln1, Tet3, B230319C09Rik, Zfp638, 4930553P18Rik, 1600020E01Rik, Snrnp27, Isy1, Rab7, Gata2, Ruvbl1, Sec61a1, Gm44430, Mcm2, Wnt7a, ENSMUSG00000108804, Gm45217, ENSMUSG00000108784, Rbsn, Arl6ip5, Foxp1, ENSMUSG00000088699, Edem1, Cpne9, Brpf1,
Gm43935, Irak2, Atg7, Mbd4, Ift122, Tmcc1, ENSMUSG00000092625, Zfand4, Gm43926, Hnrnpf, Gm43863, Bms1, Dcp1b, Fbxl14, Gm44317, Kdm5a, Gm44124, Cecr2, Pex26, Gm44148, M6pr, Phc1, Apobec1, Gm5112, Foxj2,
Gm26826, Pex5, Cd4, 4930417O13Rik, Rad51ap1, Ferry3, Tigar, Foxm1, Rhno1, Itfg2, 2310001H17Rik, Gm47861, Smim10l1, Gpr19, 2810454H06Rik, Lockd, Atf7ip, Gm44140, BC049715, Cmas, Klhl42, Tmtc1, Hspbp1, Gm20715, Rps5,
Napa, Dhx34, Dact3, 9330104G04Rik, ENSMUSG00000086533, Tomm40, Gm16184, Zfp94, Smg9, Lypd11, Dedd2, ENSMUSG00000108523, Gsk3a, Erf, Cic, Ccdc97, Snrpa, Actmap, Numbl, ENSMUSG00000084974, Sertad3, Sertad1, Prx, Map3k10, Zfp607b,
Dll3, Gmfg, Hnrnpl, Map4k1, Eif3k, Yif1b, Sipa1l3, Gm44954, Zfp568, Zfp382, Capns1, Gm26810, 1700020L13Rik, Wdr62, Sdhaf1, Proser3, Mir9769, Etv2, Haus5, Gm21982, Ffar2, Lsr, Fam187b, Gramd1a, Gm10640,
Gpi1, Gm12758, ENSMUSG00000086526, Gm44806, Ccne1, Plekhf1, Gm2381, Etfb, Etfbl, Klk11, ENSMUSG00000108322, Pold1, Rpl13a, Tead2, Gys1, Ruvbl2, Fut1, Mamstr, ENSMUSG00000110357, ENSMUSG00000003271, ENSMUSG00000109602, Cyth2, Gm45444, Odad1, Gm45311,
Ube3a, Otud7a, 4930554H23Rik, Gm27252, Klf13, Gm44719, Tm2d3, Gm45213, Chsy1, Adamts17, ENSMUSG00000109329, Pgpep1l, Mctp2, Chaserr, Akap13, Ticrr, Ap3s2, ENSMUSG00000097699, Hddc3, Fes, Crtc3, Iqgap1, Pde8a, 3110040N11Rik, Gm45845,
Gm45016, Efl1, Saxo2, Il16, ENSMUSG00000085080, Picalm, 2310010J17Rik, Tmem126b, Usp35, Aamdc, ENSMUSG00000097749, ENSMUSG00000055446, Map6, Gm26705, Arrb1, ENSMUSG00000109002, Pgm2l1, Gm34821, Ppme1, C2cd3, Coa4, Rab6a, Mrpl48, P2ry2, Fchsd2,
ENSMUSG00000110301, Xntrpc, Rnf121, Xndc1, Rhog, Or51m1, Apbb1, Or2ag14-ps1, Ampd3, B430319F04Rik, Rnf141, Eif4g2, Btbd10, Nucb2, Gde1, Uqcrc2, Gm45112, Cacng3, Sbk1, Lat, Eif3c, Gm25579, AI467606, ENSMUSG00000000486, Zfp688,
Gm45110, Srcap, Gm21974, Vkorc1, Pycard, Gm45205, ENSMUSG00000108437, ENSMUSG00000084964, Inpp5f, Gm43580, Nsmce4a, Tacc2, Uros, Bccip, Glrx3, Cfap46, Or12j3, Scgb1c1, C330022C24Rik, Ano9, Mir210, Eps8l2, Tspan4, Polr2l, Chid1,
Krtap5-23, Krtap5-21, Krtap5-5, Gm47762, ENSMUSG00000090455, Krtap5-20, ENSMUSG00000089731, Krtap5-1, Krtap5-4, Tnnt3, Ascl2, Tspan32os, Kcnq1ot1, Nap1l4, Dhcr7, Ppfia1, Fadd, Insr, Saxo5, Rps23rg1, Stxbp2, ENSMUSG00000086805, Gm7461, Gm6410, Lig4,
Gm32540, Ankrd10, Mir7238, Cul4a, Pcid2, Lamp1, Adprhl1, Erich1, ENSMUSG00000074461, ENSMUSG00000098322, Mrps31, Gm45453, Kat6a, Golga7, Gm45412, Rab11fip1, Wrn, ENSMUSG00000109869, Cldn23, Gm38414, Asah1, Lrp2bp, Ankrd37, Acsl1, Casp3,
Primpol, Aga, Sap30, Gm23329, Clcn3, ENSMUSG00000045746, Msmo1, Gm10660, Psd3, 1700125H03Rik, Csgalnact1, Zfp868, Zfp963, ENSMUSG00000079033, Slc25a42, Armc6, Sugp2, Crtc1, Rab3a, Map1s, Myo9b, Haus8, Pgls, Jak3, ENSMUSG00000110473,
Zfp882, Zfp961, Tpm4, Rab8a, Gm16091, Nwd1, Large1, Mcm5, Slc10a7, Otud4, Inpp4b, Gm45778, Brme1, Cc2d1a, Mir27a, Mir24-2, Mir23a, Gm26532, Mir3074-2, D8Ertd738e, Mri1, G430095P16Rik, Calr, ENSMUSG00000087685, Gcdh,
Mast1, Best2, Fbxw9, A230103J11Rik, Chd9, Gm45640, Rbl2, Aktip, Gm45666, Mt3, Nlrc5, ENSMUSG00000097194, Ciapin1, Coq9, Polr2c, Kifc3, Mmp15, Phaf1, Lrrc36, Ripor1, Carmil2, Thap11, Gm45752, Pla2g15, Zfhx3,
Pkd1l3, Zfp821, Vac14, Il34, ENSMUSG00000085068, Ddx19b, Glg1, Mon1b, Wwox, Dynlrb2, Cmip, Mlycd, Taf1c, Cotl1, 6430548M08Rik, Mir7687, Cox4i1, Emc8, Gm27021, ENSMUSG00000097812, Slc7a5, ENSMUSG00000074052, Cyba, Snai3, Piezo1,
Cdt1, ENSMUSG00000110523, Dbndd1, ENSMUSG00000088632, Pgbd5, Arv1, Ttc13, Egln1, Gm16237, Gm45805, ENSMUSG00000110498, Gm31718, Itgb1, Dync2h1, Tmem123, Mir5618, Birc2, ENSMUSG00000111097, Sesn3, Endod1, Gpr83, Med17, Smco4, Zfp560, ENSMUSG00000110910,
Fbxl12, Ubl5, Slc44a2, Qtrt1, Gm16853, Kank2, Elavl3, Rp9, Herpud2, Gm29642, Adamts8, ENSMUSG00000111468, Arhgap32, Gm27201, Gm38346, ENSMUSG00000099025, Dcps, Rpusd4, Sir2l1, Chek1, Slc37a2, Gm48081, Tbrg1, Gramd1b, Hspa8,
Usp2, Hyou1, ENSMUSG00000111088, Slc37a4, Gm47204, Gm47230, Ddx6, Tmem25, Gm48702, Cd3g, Cd3e, Gm48720, Mpzl3, Gm48840, Il10ra, ENSMUSG00000074373, Apoa5, Bud13, ENSMUSG00000110864, Usp28, Idh3a, Ube2q2, Scaper, Gm7435, Pstpip1,
Man2c1, Man2c1os, Scamp5, Csk, Arid3b, ENSMUSG00000111180, B930092H01Rik, Gm19208, Cln6, Aagab, Iqch, ENSMUSG00000095892, Trip4, Fbxl22, ENSMUSG00000111043, Tmod3, Scg3, Cdc50a, 4930429F24Rik, Myo6, Irak1bp1, Gm39384, Ibtk, ENSMUSG00000103715, Ube3d,
Gm47410, Tmed3, Morf4l1, ENSMUSG00000081520, Gm29395, Atp1b3, ENSMUSG00000056418, ENSMUSG00000099491, Grm2, Dcaf1, Manf, ENSMUSG00000090207, Nprl2, Cyb561d2, Zmynd10, Rbm5, Rbm6, Gmppb, Rnf123, Celsr3, Cdc25a, Dhx30, Mir6236, Ptpn23, Arpp21,
ENSMUSG00000089718, Clasp2, Glb1, Tmppe, Ccr4, Cnot10, Cmtm7, Gpd1l, Tgfbr2, Azi2, Snrk, Ano10, Gm17020, Fyco1, Ccr5, Pim2, Wdr13, Bcor, Atp6ap2, Usp9x, Wdr44, C1galt1c1, Sash3, Zdhhc9, Mospd1,
Arhgef6, Hmgb3, Mecp2, Emd, Gdi1, Mtcp1, Brcc3, Cmc4, Prrg1, Pdk3, Arhgef9, Gm6222, Uprt, Atp7a, ENSMUSG00000081748, Diaph2, ENSMUSG00000102207, Acsl4, Fam120c, A230072E10Rik, Foxr2, Sh3kbp1, Gm15201, Ap1s2, Zrsr2,
Gm1720
